Organism: Homo sapiens
Source: Enrichr library Jensen TISSUES
Set type: genes or proteins expressed in a tissue or cell type
Resource: http://tissues.jensenlab.org/

Genes (20):
CCN2 CD68 DCXR EGF FGF2 FGF7 HBA1 IL1B LAMA3 MMP1 MMP2 MMP3 MMP9 PDGFB SFT2D1 TGFB1 TIMP1 TNC TNF VEGFA

Set: Granulation_tissue
